PMC11211395__F2
Homo sapiens, Harmonizome dataset PFOCR Pathway Figure Associations 2024

Dual role of sirtuins in cancer: biological functions and implications (Pathway Figure Optical Character Recognition, )

Study: PMC11211395
Link: https://pfocr.wikipathways.org/figures/PMC11211395__F2.html
Set type: pathway
Association: protein-pathway associations extracted from figures in published literature
Measurement: association by literature curation

Genes (8):
- SOD2 (superoxide dismutase 2)
- RPS15A (ribosomal protein S15a)
- TFRC (transferrin receptor)
- PDK1 (pyruvate dehydrogenase kinase 1)
- SIRT6 (sirtuin 6)
- SIRT3 (sirtuin 3)
- SIRT4 (sirtuin 4)
- MYC (MYC proto-oncogene, bHLH transcription factor)
